Organism: Homo sapiens
Source: Enrichr library Rummagene transcription factors
Set type: gene sets mined from supplementary tables of open-access papers
Resource: https://rummagene.com/

Genes (35):
- ACAA2 (acetyl-CoA acyltransferase 2)
- ACTRT1 (actin related protein T1)
- ADD3 (adducin 3)
- ANG (angiogenin)
- BCL2L1 (BCL2 like 1)
- BPHL (biphenyl hydrolase like)
- CFP (complement factor properdin)
- CKB (creatine kinase B)
- DDX21 (DExD-box helicase 21)
- EVX2 (even-skipped homeobox 2)
- FARP1 (FERM, ARH/RhoGEF and pleckstrin domain protein 1)
- FSHB (follicle stimulating hormone subunit beta)
- GLRX (glutaredoxin)
- GPX4 (glutathione peroxidase 4)
- GTF2H5 (general transcription factor IIH subunit 5)
- HIF1A (hypoxia inducible factor 1 subunit alpha)
- IDH3A (isocitrate dehydrogenase (NAD(+)) 3 catalytic subunit alpha)
- IDH3G (isocitrate dehydrogenase (NAD(+)) 3 non-catalytic subunit gamma)
- LAMP2 (lysosome associated membrane protein 2)
- LBR (lamin B receptor)
- MAPK14 (mitogen-activated protein kinase 14)
- MEP1B (meprin A subunit beta)
- MT1X (metallothionein 1X)
- MT2A (metallothionein 2A)
- NKX2-2 (NK2 homeobox 2)
- NUPR1 (nuclear protein 1, transcriptional regulator)
- OR1N2 (olfactory receptor family 1 subfamily N member 2)
- PIK3CB (phosphatidylinositol-4,5-bisphosphate 3-kinase catalytic subunit beta)
- PRCP (prolylcarboxypeptidase)
- PRRX1 (paired related homeobox 1)
- RPL22 (ribosomal protein L22)
- RPL39 (ribosomal protein L39)
- SLC7A5 (solute carrier family 7 member 5)
- SYNPO (synaptopodin)
- TMEM176A (transmembrane protein 176A)

Set: PMC7300082-41598 2020 66556 MOESM11 ESM.xlsx-Supplementary Table 10-KLF4 KLF4
Study: PMC7300082
